Organism: Homo sapiens
Source: Gene Ontology annotations
Aspect: biological process
Evidence codes: IEA electronic annotation

Genes annotated directly (1):
- NUDT15 (nudix hydrolase 15): involved in, IEA

Further genes annotated to more specific terms (2):
NUDT16, SAMHD1

GO term: purine deoxyribonucleoside triphosphate catabolic process
The chemical reactions and pathways resulting in the breakdown of purine deoxyribonucleoside triphosphate, a compound consisting of a purine base linked to a deoxyribose sugar esterified with triphosphate on the sugar.
Identifier: GO:0009217
Synonyms: purine deoxyribonucleoside triphosphate breakdown; purine deoxyribonucleoside triphosphate catabolism; purine deoxyribonucleoside triphosphate degradation
Parent terms: is a purine nucleoside triphosphate catabolic process; is a purine deoxyribonucleoside triphosphate metabolic process
Child terms with annotated genes: dGTP catabolic process (2); dITP catabolic process (1); dATP catabolic process (1)
